Organism: Caenorhabditis elegans
Source: WormEnrichr library Phenotypes WormBase 2018
Set type: genes associated with a phenotype

Genes (32):
F55A3.7, npp-9, npp-3, npp-8, npp-13, 21ur-12960, rack-1, npp-4, baf-1, npp-6, npp-7, npp-10, adsl-1, npp-20, npp-11, his-68, lmn-1, Y10G11A.1, snr-6, pole-1, knl-2, capg-1, mcm-4, tag-342, spt-16,
npp-1, sas-5, pri-2, Y95B8A.4, lpin-1, npp-2, npp-19

Set: nuclear morphology variation early emb WBPhenotype:0001026
